Organism: Mus musculus
Source: miEAA, miRBase Seed family mature

microRNAs (2):
- mmu-miR-181a-1-3p
- mmu-miR-181c-3p

microRNA set: CCAUCGA
